Organism: Rattus norvegicus
Source: Gene Ontology annotations
Aspect: biological process
Evidence codes: IEA electronic annotation; ISO sequence orthology

Genes annotated directly (1):
- Mesp1 (mesoderm posterior bHLH transcription factor 1): involved in, IEA; ISO

GO term: negative regulation of endodermal cell fate specification
Any process that restricts, stops or prevents a cell from specifying into an endoderm cell.
Identifier: GO:0042664
Synonyms: down regulation of endodermal cell fate specification; down-regulation of endodermal cell fate specification; downregulation of endodermal cell fate specification; negative regulation of endoderm cell fate specification; suppression of endoderm cell fate; suppression of endodermal cell fate
Parent terms: is a negative regulation of cell fate specification; is a regulation of endodermal cell fate specification; is a negative regulation of endodermal cell differentiation
Regulates: negatively regulates endodermal cell fate specification
